# Cardiac Conduction Disease with or without Dilated Cardiomyopathy 1

Organism: Homo sapiens
Source: Rat Genome Database disease ontology annotations
Evidence codes: IAGP association of genotype and phenotype

CCDD is caused by heterozygous mutation in the TNNI3K gene (613932) on chromosome 1p31. (OMIM)

Genes annotated directly (2):
- LMNA (lamin A/C): IAGP PMID:10580070
- TNNI3K (TNNI3 interacting kinase): IAGP from OMIM

Identifier: DOID:9000652
Synonyms: ATRIAL CONDUCTION DISEASE; CCCM1; CCDD; TNNI3K-RELATED CONDITION
Parent terms: is a Cardiac Arrhythmias; is a Cardiac conduction disease with or without cardiomyoopathy
